ZNF257 (zinc finger protein 257)
Homo sapiens, DoRothEA, low-confidence levels D and E

Confidence scale: A (highest, curated) to E (lowest, predicted from motifs or co-expression)

Confidence E, positive mode of regulation (434):
AAMP, ABCB5, ABCC11, ABCC5, ABHD17A, ACSL1, ACSM1, ACTB, ADCY5, ADPRH, AGAP3, AGO1, AJAP1, AMPD3, ANGPT2, ANKIB1, ANKRD13D, ANKRD35, AP4B1, APAF1, APOBEC3C, APOL6, AQP7, ARHGEF3, ARHGEF39,
ARID1A, ARL9, ASB16, ASMT, ASPDH, ATG4C, ATP1A3, ATP2A2, ATP2B2, ATR, AURKAIP1, AURKC, BAHD1, BBOF1, BCDIN3D, BDP1, BEND3, BNIPL, BZW1, C14orf93, C15orf40, C16orf96, C20orf141, C5AR2, CA11,
CACNA1A, CALM1, CARD8, CCDC42, CCDC7, CCDC71L, CCDC88A, CD177, CD5, CDC14B, CELA3B, CELSR3, CENPK, CEP170B, CEP85, CEP85L, CFAP300, CHD3, CHD8, CHD9, CHRNA10, CKB, CLCNKA, CLDN2, CLTCL1,
COG3, COL27A1, COPS7A, COQ6, CORO1B, CORO7, CORO7-PAM16, COX6B2, CPLX2, CRYGN, CSPP1, CT47A1, CT47A12, CT47A2, CT47A3, CT47A6, CT47A9, CUL7, CUTA, CUX2, CYP2B6, DAO, DBNL, DCANP1, DCBLD1,
DCK, DCP2, DDHD2, DDI2, DDX19A, DDX19B, DDX4, DDX42, DGCR6, DHDDS, DMRTC1, DMRTC1B, DNAJC16, DNMT3B, DOK2, DPH1, DPP10, DPPA5, DRC3, DSCR4, DTX2, DYDC2, DZANK1, DZIP3, E2F4,
EDDM3A, EFCAB5, EFHC2, ELAC2, ELP1, EML5, ENTPD5, ERBB3, ERICH3, EXT2, F2RL3, FAM167B, FAM78A, FAM9A, FANCM, FASTKD4, FBF1, FCHSD1, FCRL3, FERMT1, FGD4, FGGY, FIMP1, FIP1L1, FMNL1,
FOXA1, FOXD2, FREY1, GAB4, GABRB3, GANAB, GAS7, GIP, GIPC2, GPATCH2L, GPBP1, GPHN, GPR146, GPR158, GPR61, GRP, GSAP, HAO2, HBS1L, HDAC9, HIPK1, HNRNPUL1, HOOK2, HOXC8, HSPA6,
ICAM2, ICOSLG, IFIT3, IGFBP4, IL10RB, IL17RE, ILF3, ING3, INPP4B, INSYN2A, INTS10, IPPK, KANSL2, KCND1, KIAA0408, KIF11, KIF13A, KIF23, KLHDC8B, KPNA1, KRIT1, LAMP1, LARP1B, LATS1, LATS2,
LCA5L, LDB1, LINS1, LMNTD1, LRRC58, LYZL4, MAGEB3, MANBAL, MAP3K15, MBOAT7, MCF2L2, MFSD1, MFSD2B, MLF2, MMS22L, MOB2, MOCOS, MRPL50, MTCH2, MTMR12, MTMR4, MUC22, MVB12A, MXRA8, MYADML2,
MYT1, NAA30, NAV2, NCR3, NDST2, NDUFB7, NDUFS7, NEB, NECAB2, NECTIN4, NELFA, NEO1, NET1, NFYB, NIPBL, NIPSNAP3B, NKAP, NLRP1, NMNAT3, NPC1, NPLOC4, NPM1, NR1H2, NRROS, NUCB2,
NUDT11, NUP85, NXF3, ODAD1, OFD1, OR10A2, OR10A5, OR2AE1, OR2L8, ORM2, OSBPL1A, OXNAD1, PAK6, PDIA6, PDZRN3, PEBP1, PES1, PHF10, PHYH, PIGT, PIM2, PKN1, PLCB4, PLEKHG3, PLEKHG4,
PLS1, PNPLA2, POLR2G, POLR2I, POTEI, PPFIA3, PPP1R12B, PRDM1, PREP, PRODH2, PROM2, PSD3, PTH2R, PTPDC1, PTPN21, PTPN23, PTPRE, PXDNL, RAB14, RALGAPA2, RASIP1, RBL1, RBM5, RBM8A, RDH12,
RGS3, RHBDF2, RNF103-CHMP3, RPL10A, RPL29, RPL36, RSPH10B, RXFP4, RYR1, SCAMP5, SCRG1, SDK2, SEC23IP, SEC31A, SEMA4B, SEPTIN12, SERPIND1, SF1, SH2B1, SH3RF2, SHMT1, SIX3, SLC11A2, SLC18A3, SLC22A10,
SLC25A19, SLC25A23, SLC25A33, SLC25A44, SLC26A2, SLC43A3, SLC4A4, SLC4A5, SLC6A2, SLC7A9, SMARCAD1, SMARCAL1, SMIM14, SMIM29, SMTN, SNAPC5, SNCAIP, SNRPD2, SOS1, SOX5, SPAG1, SPATA20, SPATA31E1, SPATA31G1, SPDYE6,
SPEF1, SPEG, SPIDR, SPOP, SPTAN1, SSH1, ST3GAL2, STRA6, SULT1A1, SURF6, SYCN, SYNGAP1, SYT12, TACR3, TCF20, TCFL5, TCTN2, TEC, TESC, TET1, TGIF1, TGM4, THBS3, TIE1, TIMM50,
TIMP4, TINF2, TK2, TMEM176B, TMEM200B, TMEM239, TMEM258, TMEM38B, TMEM67, TOM1, TOP6BL, TP53BP1, TPCN1, TRAF2, TRAPPC2, TRIM24, TRIM9, TRPC3, TRPC5OS, TRPM2, TSR3, TTBK1, TTLL1, TTLL3, UBAP1L,
UBE2L3, UBE3B, UBR5, UPF2, VPS33B, VPS72, WASF1, WDFY3, WDR55, WDR70, WNT4, WRAP73, ZC3H7A, ZNF138, ZNF18, ZNF189, ZNF208, ZNF329, ZNF385C, ZNF43, ZNF451, ZNF486, ZNF527, ZNF541, ZNF676,
ZNF680, ZNF681, ZNF736, ZNF766, ZNF845, ZNF85, ZNF90, ZP4, ZSWIM1
